# alg2

Organism: Homo sapiens
Source: Harmonizome dataset GeneRIF Biological Term Annotations
Set type: biological term
Association: gene-biological term associations from literature-supported statements describing functions of genes
Measurement: association by literature curation

ALG2, alpha-1,3/1,6-mannosyltransferase. This gene encodes a member of the glycosyltransferase 1 family. The encoded protein acts as an alpha 1,3 mannosyltransferase, mannosylating Man(2)GlcNAc(2)-dolichol diphosphate and Man(1)GlcNAc(2)-dolichol diphosphate to form Man(3)GlcNAc(2)-dolichol diphosphate. Defects in this gene have been associated with congenital disorder of glycosylation type Ih (CDG-Ii). Alternative splicing results in multiple transcript variants. [provided by RefSeq, Nov 2008] (NCBI Entrez Gene Database, 85365)

Genes (24):
- ANXA11 (annexin A11)
- VPS37C (VPS37C subunit of ESCRT-I)
- PDCD6 (programmed cell death 6)
- MCOLN1 (mucolipin TRP cation channel 1)
- CHERP (calcium homeostasis endoplasmic reticulum protein)
- SHISA5 (shisa family member 5)
- ALG2 (ALG2 alpha-1,3/1,6-mannosyltransferase)
- SEC23A (SEC23 homolog A, COPII component)
- PATL1 (PAT1 homolog 1, processing body mRNA decay factor)
- SEC31A (SEC31 homolog A, COPII component)
- DPF2 (double PHD fingers 2)
- ALG14 (ALG14 UDP-N-acetylglucosaminyltransferase subunit)
- ANXA7 (annexin A7)
- PDCD6IP (programmed cell death 6 interacting protein)
- RAF1 (Raf-1 proto-oncogene, serine/threonine kinase)
- ITPR1 (inositol 1,4,5-trisphosphate receptor type 1)
- SEC23B (SEC23 homolog B, COPII component)
- TSG101 (tumor susceptibility 101)
- VPS37B (VPS37B subunit of ESCRT-I)
- TNFRSF1A (TNF receptor superfamily member 1A)
- VPS4B (vacuolar protein sorting 4 homolog B)
- IST1 (IST1 factor associated with ESCRT-III)
- MAP3K5 (mitogen-activated protein kinase kinase kinase 5)
- RBM22 (RNA binding motif protein 22)
